# MAF 26560356 Chip-Seq TH1 Human

Organism: Homo sapiens
Source: Enrichr library ChEA 2022
Set type: target genes near binding peaks of a transcription factor in ChIP experiments
Resource: https://maayanlab.cloud/chea3/

Genes (1630):
A1BG, AAAS, ABCA7, ABCB10, ABCC1, ABTB2, ACADM, ACBD5, ACE, ACOT2, ACOT4, ACP5, ACSL5, ACSS1, ACSS2, ACTG1, ACTR1A, ACY1, ADAM15, ADAM17, ADAMTS8, ADAMTSL4, ADAR, ADCY3, ADD3,
ADM, AEBP2, AEN, AFF1, AGAP2, AGL, AGPAT1, AGPAT2, AGTRAP, AHCTF1, AHDC1, AHNAK, AHNAK2, AIP, AK2, AKR1A1, ALCAM, ALDOA, ALDOC, ALKBH8, ALOXE3, ALX3, AMBRA1, AMHR2, AMIGO3,
AMN, AMPD3, ANGEL2, ANKAR, ANKLE2, ANKRD13C, ANKRD13D, ANKRD23, ANKRD26, ANKRD34A, ANO6, ANP32A, ANP32E, ANXA11, ANXA2, ANXA3, ANXA9, AOAH, AP4M1, APOLD1, APRT, AQP6, ARF1, ARHGAP15, ARHGAP21,
ARHGAP25, ARHGAP30, ARHGAP9, ARHGEF12, ARHGEF17, ARHGEF2, ARID1A, ARID3B, ARID5B, ARIH1, ARL6IP5, ARL8A, ARPC5L, ARRB1, ARRB2, ARRDC2, ARTN, ARV1, ASB2, ASF1B, ASH1L, ASNSD1, ASXL1, ATAD2B, ATAD3A,
ATAD3B, ATF3, ATF4, ATF7IP, ATG16L2, ATG4C, ATN1, ATOH7, ATOH8, ATP1A1, ATP1A3, ATP1B2, ATP2A1, ATP2B4, ATP6V0A2, ATP6V0B, ATP8B2, ATXN1, ATXN2L, ATXN7L1, ATXN7L3, AURKAIP1, AVIL, AVPI1, AVPR2,
B3GALT6, B3GNT3, BAG3, BAIAP3, BAZ1A, BCAR1, BCAS3, BCL10, BCL11B, BCL2A1, BCL2L14, BCOR, BCR, BDH1, BEND5, BEST4, BFAR, BGLAP, BHLHA9, BHLHE40, BID, BIN2, BIRC2, BIRC3, BLOC1S1,
BLZF1, BMF, BMPR1A, BNIP3, BPTF, BRD2, BRD3, BRSK2, BRWD1, BSDC1, BSPRY, BTBD19, BTBD8, BTF3L4, BTG2, BUB3, BZW1, C2CD4D, CA6, CABP7, CACNA1S, CACNG3, CALM1, CALM3, CALU,
CAMTA1, CAP1, CAPZA1, CAPZB, CASP6, CASP7, CASP8, CASP9, CAT, CBL, CBY3, CCDC102A, CCDC17, CCDC18, CCDC28B, CCDC6, CCDC78, CCDC85B, CCDC85C, CCDC88C, CCDC97, CCIN, CCL13, CCL27, CCND2,
CCNI2, CCNL1, CCNY, CCR7, CCS, CCT8, CD151, CD164, CD180, CD2, CD226, CD244, CD247, CD276, CD28, CD3E, CD40LG, CD47, CD48, CD52, CD53, CD58, CD79A, CDC14A, CDC20,
CDC42, CDC42SE1, CDC7, CDC73, CDCA8, CDH24, CDK11A, CDK12, CDK2AP2, CDK5R1, CDK9, CDKN1B, CDKN1C, CDKN2C, CDKN2D, CEBPB, CELF2, CENPL, CEP135, CFL1, CFLAR, CHAC1, CHAD, CHD3, CHEK1,
CHFR, CHIC2, CHML, CHRM1, CHRM4, CHRNA3, CHST1, CIC, CIITA, CIMAP1A, CIMAP1B, CIMIP2A, CISD3, CISH, CKMT1A, CLCC1, CLCF1, CLCN6, CLCNKA, CLDND2, CLEC2D, CLIC1, CLIC4, CLIP4, CLSPN,
CMPK1, CNDP2, CNN2, CNOT6L, CNPY4, COL7A1, COL9A2, CORO1A, CORO1B, CORO6, CORO7, COX6A1, COX6B2, CPLX1, CPT2, CRABP2, CREB3, CREB3L1, CREM, CRHR2, CRIP1, CRIP2, CRLS1, CRTC2, CRYBA4,
CSDE1, CSNK1G2, CSRNP1, CSTA, CSTF2T, CTBS, CTDSP1, CTDSP2, CTH, CTLA4, CTNNBIP1, CUL1, CUL2, CXCR4, CYB5R1, CYFIP2, CYP27B1, CYP2A6, CYP2R1, CYTIP, DACT1, DBNDD1, DBP, DCAF6, DCAF8,
DCAKD, DCUN1D4, DDB2, DDI2, DDIT3, DDIT4, DDOST, DDX17, DDX59, DDX6, DDX60, DEK, DENND1B, DENND2D, DENND4B, DENND5A, DFFB, DGKA, DGKE, DHRS3, DHX9, DIABLO, DIP2C, DLG4, DMAP1,
DMBX1, DMPK, DNAJB1, DNAJB4, DNAJC11, DNAJC14, DNAJC16, DNAJC7, DNAJC9, DNASE1L2, DNHD1, DOCK10, DPAGT1, DPM3, DPP8, DPY19L3, DR1, DRAM2, DRC12, DRC5, DRC8, DTHD1, DUSP1, DUSP16, DUSP2,
DUSP4, DUSP6, DUSP7, DUSP9, DUT, DUX4, E2F2, E2F8, ECE1, ECSCR, ECT2, EDC3, EDEM1, EDEM3, EDN2, EEF1G, EFEMP2, EFNA4, EGLN1, EGR1, EHBP1, EHBP1L1, EHD4, EI24, EIF1,
EIF2S2, EIF3J, EIF4G3, EIF5, ELF1, ELFN2, ELK3, ELK4, ELOVL1, EMILIN1, EML2, EML3, EML6, ENO1, ENOSF1, ENSA, EPB41, EPC1, EPC2, EPHA6, EPN2, EPOR, ERCC1, ESPN, ESRP2,
ESYT1, ETHE1, ETNK1, ETS1, ETV2, ETV6, EXOC3L2, EXOSC10, F5, FABP5, FADS1, FADS2, FAF1, FAH, FAM111A, FAM111B, FAM167B, FAM171A1, FAM43A, FAM76A, FANCF, FAS, FBL, FBRSL1, FBXL14,
FBXL20, FBXL8, FBXO11, FBXO34, FBXO39, FBXO42, FBXO6, FCER1G, FCHSD2, FEN1, FERMT3, FES, FGFBP1, FGGY, FGR, FHAD1, FHL3, FHOD1, FKBP1A, FKBP2, FKBP8, FLI1, FMNL1, FMO4, FNDC5,
FOSB, FOSL2, FOXB1, FOXD2, FOXD4L6, FOXJ3, FOXK1, FOXO1, FSCN1, FTL, FUBP1, FUCA1, FURIN, FUS, FUT7, GABPB2, GADD45A, GADD45B, GADD45GIP1, GALC, GALE, GALM, GALNT8, GAPDH, GAR1,
GAS6, GATA3, GATAD2B, GBP5, GCAT, GCLC, GDI2, GDPD5, GFI1, GGNBP2, GGPS1, GIMAP2, GIMAP4, GIMAP5, GIMAP6, GIT1, GIT2, GLB1L3, GLI1, GLIPR1, GLS, GLTP, GLTPD2, GLUL, GLYR1,
GMEB1, GNA13, GNA15, GNAI2, GNAI3, GNAZ, GNB1, GNB2, GNB3, GNG13, GNPDA1, GOLGA7B, GOLPH3L, GP1BB, GPATCH3, GPATCH4, GPBP1L1, GPR148, GPR55, GPR65, GPR68, GPRC5A, GPX4, GRAMD1A, GRB2,
GREM2, GRHL3, GRIN2C, GRK6, GSK3A, GSTM3, GSTM4, GSTZ1, GTF2A1, GTF2F2, GTF3A, GYG1, GYPC, GZF1, GZMA, HAMP, HAPLN3, HCRT, HCRTR1, HDAC3, HDAC4, HDDC3, HDGF, HERPUD1, HES4,
HES6, HEXIM1, HIF1A, HIVEP3, HK1, HK3, HKDC1, HLA-F, HM13, HMBS, HMGB1, HMGN2, HMSD, HNRNPF, HNRNPR, HOXB2, HOXC4, HP1BP3, HPCA, HPCAL4, HSD17B1, HSD17B8, HSPA1A, HSPA1L, HSPA4,
HSPA8, HSPB7, HUWE1, HYLS1, ICMT, ID2, ID3, IDI1, IER2, IER5, IFI16, IFI44, IFIT3, IFITM1, IFITM2, IFITM3, IFITM5, IFNAR2, IFNG, IFT140, IGF2, IGFBP4, IGFBP5, IKBIP, IKBKE,
IL10, IL12RB2, IL15RA, IL16, IL17RA, IL21R, IL26, IL4R, IL6R, IL7R, IMPDH2, INCENP, ING1, ING4, INPP5B, INPPL1, INS, INTS6, IQCC, IQGAP2, IQGAP3, IRF2, IRF2BP2, IRF4, IRF7,
IRF9, ISG15, ISG20L2, ISOC2, ISY1, ISYNA1, ITGA4, ITGAL, ITGB7, ITPKA, ITPKB, ITPR2, ITPRIPL1, IVNS1ABP, JAK1, JARID2, JUN, JUNB, JUND, KAT2B, KCNA2, KCNA3, KCNAB2, KCNC4, KCND3,
KCNH4, KCNIP2, KCNK5, KCNK6, KCNQ4, KCNQ5, KCTD21, KCTD5, KDM1A, KDM2B, KDM4A, KDM4B, KDM6B, KHDRBS1, KIAA1217, KIAA1549, KIAA2013, KIF11, KIF20B, KIF21B, KLF1, KLF10, KLF12, KLF13, KLF16,
KLF6, KLF9, KLHDC7B, KLHL20, KLHL21, KLHL35, KPNA6, KRTCAP2, KSR1, L1CAM, L3MBTL2, LACTB, LAMA5, LAMB3, LAPTM4B, LASP1, LBH, LBR, LCK, LCOR, LDB1, LDHA, LDHC, LDHD, LEMD2,
LENG9, LEPROTL1, LETM1, LFNG, LGALS1, LGALS7B, LGALS8, LGTN, LIF, LIG1, LIMD2, LIN54, LIN9, LIX1L, LMO7, LPIN1, LPIN2, LRFN4, LRP8, LRRC23, LRRC41, LRRC47, LRRC8B, LRRCC1, LRRFIP1,
LSM10, LSM14A, LSP1, LYL1, LYPLA2, LYSMD4, LZTS2, MAD2L2, MAFK, MAGI3, MAGOH, MAML2, MAMSTR, MAN1A2, MAN1C1, MAP2K2, MAP3K1, MAP3K11, MAP3K14, MAP3K8, MAP4K3, MAP6, MAP7D1, MAPK6, MAPK8IP2,
MARCKSL1, MAZ, MB, MBD2, MBD3L4, MBOAT4, MC1R, MCL1, MCM4, MCRS1, MDK, ME3, MEAF6, MED11, MED15, MED18, MED26, MEIG1, MEN1, MEPCE, MFN2, MFNG, MIB2, MICB, MID1IP1,
MIDN, MIER1, MIIP, MKNK2, MLEC, MLLT10, MLLT6, MMACHC, MMP23B, MMP25, MMS19, MNT, MORN1, MORN4, MOV10, MPHOSPH9, MRC2, MRPL12, MRPL20, MRPL28, MSL2, MSRB2, MT2A, MTA2, MTF1,
MTF2, MTHFR, MTMR4, MTOR, MTR, MUC17, MUL1, MUTYH, MXI1, MYADM, MYCBP, MYCBP2, MYCBPAP, MYL6, MYO19, MYO1G, N4BP1, N4BP2L2, NAB2, NACAD, NADK, NANOS1, NANOS3, NAP1L4, NAPSA,
NBPF1, NBPF10, NBPF15, NBPF3, NCAPD3, NCLN, NCOA3, NDST2, NDUFB10, NDUFS2, NEK6, NEK7, NFATC2, NFE2L3, NFKB2, NFKBIA, NFKBIE, NFRKB, NFS1, NFYB, NFYC, NHERF2, NIPAL3, NLRP13, NME3,
NMNAT1, NMT2, NOC2L, NOL9, NOMO3, NOP58, NOTCH3, NPHP4, NPL, NPM1, NPM3, NQO1, NR1D2, NRAP, NRL, NSFL1C, NTAN1, NTN3, NUCB1, NUCB2, NUCKS1, NUDT10, NUF2, NUP210L, NXPH4,
NXT2, OASL, OAZ1, OBSCN, OCA2, OCEL1, OCIAD2, ODF2L, OLFM2, OMA1, OPN3, OR4K1, OR6K3, ORAI2, ORM2, OSBPL9, OSCP1, OTUD1, OTUD7B, P2RX2, P2RY11, P4HA1, P4HTM, PABPC4, PABPN1,
PAIP2, PALM3, PANK1, PANX1, PAOX, PAQR6, PARK7, PARP4, PARP6, PARVB, PATL1, PATZ1, PBX2, PBX3, PBXIP1, PCBP1, PCCB, PCK2, PDE4DIP, PDE8A, PDIK1L, PDP2, PDPR, PDSS1, PEF1,
PER1, PEX10, PEX11G, PEX14, PFKFB3, PFKFB4, PFN1, PGAM1, PGAM2, PGD, PGLS, PGM1, PHC2, PHF11, PHF13, PHF21A, PHF23, PHLDB3, PHTF1, PHYH, PI4KB, PIAS3, PIGV, PIK3CD, PIK3IP1,
PIK3R2, PIK3R6, PIM1, PIM2, PIP4K2A, PISD, PITPNC1, PITPNM1, PITPNM2, PITRM1, PKD2L1, PKP1, PKP3, PLA2G6, PLAGL2, PLAU, PLCG1, PLD4, PLEC, PLEK, PLEKHF1, PLEKHH2, PLEKHM2, PLIN5, PLOD1,
PLXDC1, PLXND1, PML, PMVK, PNKP, PNMA1, PNPLA2, PNRC2, POFUT4, POLD4, POLR3B, POLR3GL, POM121, POMP, POMT1, POP5, POU2AF1, POU2F1, POU2F2, PPA2, PPAN, PPCS, PPIA, PPIAL4A, PPIAL4C,
PPIAL4D, PPIAL4E, PPIAL4G, PPIE, PPM1F, PPP1R14B, PPP1R15A, PPP1R3B, PPP1R8, PPP1R9B, PPP2R2A, PPP2R3C, PPP2R5C, PPP3CB, PPT1, PPY, PRDM1, PRDM2, PRDM7, PRDX1, PRDX3, PRKAB1, PRKAB2, PRKCD, PRKCQ,
PRMT1, PRMT6, PROX1, PRPF3, PRPSAP2, PRR12, PRR7, PSAP, PSMA3, PSMA5, PSMB2, PSMB8, PSTK, PTER, PTGER4, PTMA, PTP4A2, PTPN23, PTPN6, PTPN7, PTPRCAP, PUM1, PUSL1, PVRIG, PWWP2B,
PYGM, PYGO2, QSER1, RAB11FIP1, RAB26, RAB33A, RAB37, RAB3A, RAB3GAP1, RAB40C, RAB43, RAB8B, RABGGTA, RABIF, RAC2, RAD54L, RALGPS2, RAP1A, RAP2A, RARA, RASA2, RASA3, RASA4, RASGRP2, RASGRP4,
RASL10B, RASSF1, RASSF4, RASSF5, RASSF7, RBBP4, RBBP8, RBM11, RBM15, RBM17, RBM23, RBM26, RBM4B, RBM8A, RBMXL1, RCAN3, RCC1, RCC2, RCOR1, RCOR2, RCOR3, RCSD1, RDH11, REC8, RELA,
RELT, RER1, RERE, RET, RFPL2, RFTN1, RFX5, RFX7, RGS19, RGS2, RGS3, RHOC, RHOF, RHOG, RHOH, RHOV, RIC8A, RILPL2, RIMBP3B, RIMS3, RIOK3, RLF, RNASEH2B, RND2, RNF115,
RNF139, RNF144A, RNF166, RNF167, RNF187, RNF19B, RNF213, RNF44, RNPEPL1, ROCK1, RORC, RPAIN, RPL22, RPLP0, RPRD2, RPS6KA1, RPS6KA5, RPS6KB2, RPS9, RPSA, RRAD, RRAGC, RRM2B, RSF1, RSPH6A,
RUMY1, RUMY2, RUMY4, RUNX1, RUNX3, RXFP4, RXRA, S100A10, S100A11, S100A2, S100A4, S100A5, S100A6, S100P, S100PBP, S1PR1, SACK1H, SAMD1, SAMD10, SAMD14, SAMD8, SAMHD1, SASH3, SATB1, SCAMP2,
SCARF2, SCGB1C1, SCN1B, SCN5A, SCT, SCYL3, SDF4, SELL, SELPLG, SEMA3B, SEMA4D, SEMA6A, SERBP1, SERINC5, SERPINF2, SERPINH1, SERTAD3, SESN2, SESN3, SETBP1, SF3B2, SFN, SFPQ, SFT2D2, SFXN3,
SFXN4, SGMS1, SH2B1, SH2B3, SH2D4B, SH2D5, SH2D6, SH3BGRL3, SH3BP5L, SHC3, SHF, SHISA4, SHROOM1, SIAH2, SIGLEC16, SIN3A, SIPA1, SIRPB2, SIRT1, SIRT3, SIX5, SKI, SLA, SLAIN1, SLAMF1,
SLAMF6, SLAMF7, SLAMF9, SLC11A2, SLC12A6, SLC15A4, SLC16A3, SLC17A7, SLC1A5, SLC22A11, SLC25A10, SLC25A30, SLC25A34, SLC26A2, SLC26A6, SLC27A1, SLC27A2, SLC27A5, SLC2A1, SLC30A1, SLC30A7, SLC35A2, SLC35C1, SLC35D1, SLC35H1,
SLC37A4, SLC38A2, SLC39A1, SLC43A3, SLC44A2, SLC4A11, SLC6A9, SLC7A5, SLC9A4, SLFN5, SLFNL1, SLK, SLMAP, SMAD3, SMAD7, SMAP2, SMARCC2, SMARCD1, SMARCD3, SMG7, SNRNP40, SNTB1, SNTB2, SNX10, SNX22,
SOAT1, SOCS1, SOCS2, SORL1, SOX12, SOX18, SP1, SP3, SP4, SPAG17, SPAG4, SPAG9, SPDYC, SPEN, SPG21, SPG7, SPNS2, SPTBN1, SPTBN2, SQSTM1, SRCIN1, SREBF1, SRGN, SRM, SRMS,
SRP9, SRPK1, SRRD, SRRM1, SSBP3, SSH2, SSU72, SSX2IP, ST3GAL1, ST3GAL3, ST7L, ST8SIA4, STAB1, STAM, STAMBP, STARD9, STAT1, STAT2, STAT6, STAU1, STIM1, STIM2, STIP1, STK16, STK35,
STK39, STK40, STMN1, STOML3, STX12, SUOX, SUPT16H, SURF2, SV2A, SVIP, SYF2, SYNCRIP, SYT11, SYT15, SYT7, SYTL1, SYTL3, TADA2A, TAF10, TAF5, TAGLN2, TAPBP, TARDBP, TBC1D3B, TBC1D3F,
TBKBP1, TBX1, TCF23, TCF3, TCF4, TCIRG1, TCN2, TDG, TDRKH, TESK2, TEX264, TFAP4, TGFB1, TGFBR2, THAP4, THAP8, THAP9, THBD, THOC6, THRAP3, TIFA, TIGD2, TIPE2, TJP2, TKT,
TLCD1, TLE3, TLX2, TM2D1, TM7SF2, TM9SF2, TMC6, TMC8, TMCO4, TMED2, TMED5, TMEM107, TMEM109, TMEM120B, TMEM121, TMEM127, TMEM14C, TMEM167B, TMEM169, TMEM216, TMEM39B, TMEM50A, TMEM52, TMEM59, TMEM80,
TMEM82, TMEM86B, TMEM88, TMEM9, TMEM9B, TMIGD1, TMSB10, TMSB4X, TMTC2, TMTC4, TNC, TNFRSF10B, TNFRSF13B, TNFRSF13C, TNFRSF14, TNFRSF18, TNFRSF1B, TNFRSF4, TNFRSF9, TNFSF10, TNFSF14, TNIP1, TNK1, TNKS2, TNNI2,
TNNT3, TNPO1, TNPO2, TOB1, TOMM22, TOP1, TOR1AIP1, TOR3A, TP53, TPI1, TPM4, TPT1, TRAF1, TRAPPC3, TRH, TRIB1, TRIB3, TRIM25, TRIM33, TRIM34, TRIM41, TRIM47, TRIM48, TRIM5, TRIM7,
TRIM8, TRIT1, TRNAU1AP, TRPT1, TRPV2, TSPAN14, TSPAN3, TSR1, TSSC4, TTC21A, TTC22, TTC39C, TTF2, TTLL6, TUBA1B, TUBA1C, TUBA4B, TUBB, TUFT1, TUSC2, TUT1, TWF2, TXNIP, TXNRD1, TYMP,
TYW3, U2AF1, UBASH3A, UBC, UBE2F, UBE2L6, UBE2Q1, UBE2Z, UBE3C, UBE4B, UBIAD1, UBR4, UBTF, UBXN10, UBXN11, UCP2, UFC1, UNC13D, UNC45B, UNC5D, UQCRH, UROD, USP12, USP15, USP22,
USP24, USP33, USP34, USP48, USP5, USP53, VAMP3, VAMP4, VAPA, VDR, VIM, VPS13C, VPS26A, VPS36, VPS8, VWCE, WASF2, WBP4, WDFY1, WDR4, WDR47, WDR74, WDR75, WDTC1, WEE1,
WFDC12, WIPI1, WNK1, XAF1, XBP1, XKR8, XPC, XPO1, XPO6, XYLT2, YEATS4, YIF1A, YTHDF2, YY1AP1, ZACN, ZBED5, ZBTB25, ZBTB37, ZBTB41, ZBTB47, ZBTB48, ZBTB7B, ZC3H12A, ZC3H12D, ZC3H4,
ZC3H7A, ZC3HAV1, ZCCHC2, ZCCHC3, ZDHHC16, ZDHHC22, ZDHHC24, ZFAND3, ZFP30, ZFP36, ZFP36L1, ZFP36L2, ZFP90, ZFPM1, ZMYM2, ZMYM5, ZMYM6, ZMYND11, ZMYND12, ZNF100, ZNF184, ZNF219, ZNF274, ZNF292, ZNF33A,
ZNF347, ZNF425, ZNF438, ZNF500, ZNF512, ZNF518A, ZNF518B, ZNF563, ZNF567, ZNF575, ZNF580, ZNF592, ZNF644, ZNF670, ZNF672, ZNF687, ZNF747, ZNF764, ZNF768, ZNF771, ZNF778, ZNF784, ZNF791, ZNF839, ZNHIT2,
ZNRF3, ZRANB2, ZSCAN2, ZSCAN20, ZZZ3

Study: PMID:26560356
